Disease: desmoplastic small round cell tumor
Species: Rattus norvegicus
Database: Rat Genome Database disease ontology annotations
Description: A small cell sarcoma that is characterized by a recurrent chromosomal translocation t(11;22)(p13;q12) and the presence of small round cells in a desmoplastic stroma. It usually affects children and young adults. The most common site of involvement is the abdomen. Patients usually present with abdominal distention, pain, ascites, and a palpable abdominal mass.
Identifier: DOID:6785
Synonyms: desmoplastic small cell tumor; desmoplastic small-cell tumors; desmoplastic small round-cell neoplasm
Parent terms: is a small cell sarcoma
Evidence codes: ISO sequence orthology

Genes annotated directly (1):
- Tert (telomerase reverse transcriptase): ISO from ClinVar PMID:23348503
